Organism: Homo sapiens
Source: Probes & Drugs

Targets (4):
- HTR2A (5-hydroxytryptamine receptor 2A): cellular pActivity 9.19
- KCNH2 (potassium voltage-gated channel subfamily H member 2): cellular pActivity 6.66
- HTR1A (5-hydroxytryptamine receptor 1A): biochemical pActivity 9.0
- ADRA1A (adrenoceptor alpha 1A): cellular pActivity 9.31

Compound: PD092194
